Organism: Drosophila melanogaster
Source: Alliance of Genome Resources disease annotations
Evidence codes: IEA electronic annotation

Associated genes (1):
- Spn27A (Serpin 27A): implicated via orthology, IEA based on SERPING1 (Hsa)

Disease: hereditary angioedema 1
A hereditrary angioedema characterized by episodic local subcutaneous edema and submucosal edema involving the upper respiratory and gastrointestinal tracts and that has material basis in heterozygous mutation in the C1 inhibitor gene (C1NH, SERPING1) on chromosome 11q.12.1.
Identifier: DOID:0080939
Synonyms: deficiency of C1 esterase inhibitor; HAE1; hereditary angioedema, autosomal recessive; hereditary angioedema type 1; hereditary angioedema type I; HEREDITARY ANGIOEDEMA WITH C1INH DEFICIENCY
Parent terms: is a autosomal recessive disease; is a C1 inhibitor deficiency; is a hereditary angioedema
